Organism: Homo sapiens
Source: Harmonizome dataset GO Biological Process Annotations 2025
Set type: biological process
Association: gene-biological process associations from curated gene annotations
Measurement: association by literature curation

Genes (29):
- PNLIP (pancreatic lipase)
- PNPLA2 (patatin like domain 2, triacylglycerol lipase)
- ABHD6 (abhydrolase domain containing 6, acylglycerol lipase)
- LYPLA2 (lysophospholipase 2)
- PNLIPRP2 (pancreatic lipase related protein 2 (gene/pseudogene))
- APOA5 (apolipoprotein A5)
- ABHD2 (abhydrolase domain containing 2, acylglycerol lipase)
- LIPG (lipase G, endothelial type)
- ABHD12 (abhydrolase domain containing 12, lysophospholipase)
- PNPLA1 (patatin like domain 1, omega-hydroxyceramide transacylase)
- PNPLA3 (patatin like domain 3, 1-acylglycerol-3-phosphate O-acyltransferase)
- PM20D1 (peptidase M20 domain containing 1)
- DAGLA (diacylglycerol lipase alpha)
- MGLL (monoglyceride lipase)
- APOA2 (apolipoprotein A2)
- FA2H (fatty acid 2-hydroxylase)
- ABHD16B (abhydrolase domain containing 16B)
- LIPE (lipase E, hormone sensitive type)
- PNLIPRP1 (pancreatic lipase related protein 1)
- ABHD12B (abhydrolase domain containing 12B)
- DAGLB (diacylglycerol lipase beta)
- PNPLA4 (patatin like domain 4, phospholipase and triacylglycerol lipase)
- GPIHBP1 (glycosylphosphatidylinositol anchored high density lipoprotein binding protein 1)
- LPL (lipoprotein lipase)
- ABHD16A (abhydrolase domain containing 16A, phospholipase)
- PNLIPRP3 (pancreatic lipase related protein 3)
- LIPC (lipase C, hepatic type)
- PNPLA5 (patatin like domain 5, triacylglycerol lipase)
- APOC3 (apolipoprotein C3)

Set: acylglycerol catabolic process
The chemical reactions and pathways resulting in the breakdown of acylglycerol, any mono-, di- or triester of glycerol with (one or more) fatty acids. (Gene Ontology, GO_0046464)
Link: http://amigo.geneontology.org/amigo/term/GO:0046464
